Relations of Homo sapiens CNKSR3 in curated interaction databases, through Pathway Commons

CNKSR3 interacts with AKT1 (BioGRID) [PMID 34941261]; ANKS3 (BioGRID) [PMID 33961781]; ARHGAP39 (IntAct/BioGRID) [PMID 28514442, 32203420, 33961781]; BBS7 (IntAct/BioGRID) [PMID 28514442, 33961781]; BICD1 (BioGRID) [PMID 28718761]; BLK (BioGRID) [PMID 33961781]; CCDC22 (BioGRID) [PMID 33961781]; CCDC93 (BioGRID) [PMID 33961781]; CDKN2B (IntAct/BioGRID) [PMID 32296183]; CLEC16A (BioGRID) [PMID 36538041]; CNOT2 (IntAct/BioGRID) [PMID 26496610]; COLGALT2 (IntAct/BioGRID) [PMID 28514442, 33961781]; COMMD1 (BioGRID) [PMID 33961781]; COMMD10 (BioGRID) [PMID 33961781]; COMMD2 (BioGRID) [PMID 33961781]; COMMD3 (BioGRID) [PMID 33961781]; COMMD4 (BioGRID) [PMID 33961781]; COMMD5 (BioGRID) [PMID 33961781]; COMMD6 (BioGRID) [PMID 33961781]; COMMD7 (BioGRID) [PMID 33961781]; COMMD8 (BioGRID) [PMID 33961781]; COMMD9 (BioGRID) [PMID 33961781]; DDX6 (IntAct/BioGRID) [PMID 32296183]; DENND10 (BioGRID) [PMID 33961781]; DIP2B (IntAct/BioGRID) [PMID 28514442, 33961781].
CNKSR3 interacts with DLL1 (HPRD) [PMID 15509766]; EIF4A3 (IntAct/BioGRID) [PMID 32296183]; FAM76B (IntAct/BioGRID) [PMID 32296183]; GPKOW (IntAct/BioGRID) [PMID 32296183]; HAVCR2 (IntAct/BioGRID) [PMID 28514442]; JRK (IntAct/BioGRID) [PMID 32296183]; KCNE3 (BioGRID) [PMID 33961781]; MINK1 (IntAct/BioGRID) [PMID 32707033]; N4BP3 (IntAct/BioGRID) [PMID 32296183]; NINL (BioGRID) [PMID 28718761]; NISCH (IntAct/BioGRID) [PMID 28514442, 33961781]; NMI (IntAct/BioGRID) [PMID 25416956]; PLOD3 (BioGRID) [PMID 33961781]; SAMD10 (BioGRID) [PMID 33961781]; VCPIP1 (IntAct/BioGRID) [PMID 28514442, 33961781]; VPS35L (BioGRID) [PMID 33961781]; YWHAB (IntAct/BioGRID) [PMID 36931259]; YWHAE (IntAct/BioGRID) [PMID 36931259]; YWHAG (IntAct/BioGRID) [PMID 36931259]; YWHAH (IntAct/BioGRID) [PMID 36931259]; YWHAQ (IntAct/BioGRID) [PMID 36931259]; YWHAZ (IntAct/BioGRID) [PMID 36931259].